GO term: nonphotochemical quenching
Species: Arabidopsis thaliana
Database: Gene Ontology annotations
Description: The process by which excess light energy absorbed by chlorophyll and not used to drive photosynthesis is emitted as heat. This process helps maintain the balance between dissipation and utilization of light energy to minimize generation of oxidizing molecules, thereby protecting the plant against photo-oxidative damage.
Identifier: GO:0010196
Parent terms: is a energy quenching
Aspect: biological process
Evidence codes: IBA biological aspect of ancestor; IMP mutant phenotype

Genes annotated directly (15):
- LHCB6 (light harvesting complex photosystem II subunit 6): acts upstream of or within, IMP PMID:18381925
- NPQ6 (YCF20-like protein (DUF565)): acts upstream of or within, IMP PMID:20087601 | involved in, IBA
- PIFI (post-illumination chlorophyll fluorescence increase): involved in, IMP PMID:17573537; IBA
- PETC (photosynthetic electron transfer C): acts upstream of or within, IMP PMID:11722777
- KCO6 (Ca2+ activated outward rectifying K+ channel 6): acts upstream of or within, IMP PMID:24009357
- KEA3 (K+ efflux antiporter 3): acts upstream of or within, IMP PMID:27783435
- AT1G54520 (myelin-associated oligodendrocyte basic protein): acts upstream of or within, IMP (happens during response to light stimulus) PMID:29016945
- AT5G08050 (wiskott-aldrich syndrome family protein, putative (DUF1118)): acts upstream of or within, IMP PMID:27600538
- AT1G56500 (haloacid dehalogenase-like hydrolase family protein): acts upstream of or within, IMP PMID:23818601
- LHCB5 (light harvesting complex of photosystem II 5): acts upstream of or within, IMP PMID:18381925
- PDE338 (Nucleic acid-binding proteins superfamily): involved in, IMP PMID:27462450
- ERD15 (dehydration-induced protein (ERD15)): acts upstream of or within, IMP PMID:10664126
- AT4G31040 (CemA-like proton extrusion protein-like protein): acts upstream of or within, IMP PMID:31665522
- NPQ4 (Chlorophyll A-B binding family protein): acts upstream of or within, IMP PMID:10667783; IMP PMID:16545380 | involved in, IBA
- NPQ7 (antigen receptor-like protein (DUF565)): acts upstream of or within, IMP PMID:20087601 | involved in, IBA

Genes annotated directly: involved in, IBA (9):
- LIL3:2 (Chlorophyll A-B binding family protein)
- SEP1
- AT3G56830 (YCF20-like protein (DUF565))
- OHP (one helix protein)
- ELIP2 (Chlorophyll A-B binding family protein)
- OHP2 (one-helix protein 2)
- AT3G12345 (FKBP-type peptidyl-prolyl cis-trans isomerase)
- LIL3:1 (Chlorophyll A-B binding family protein)
- ELIP1 (Chlorophyll A-B binding family protein)
